# positive regulation of SREBP signaling pathway

Organism: Candida dubliniensis CD36
Source: Gene Ontology annotations
Aspect: biological process
Evidence codes: IEA electronic annotation

Any process that activates or increases the frequency, rate or extent of the SREBP signaling pathway.

Genes annotated directly (1):
- RPS23A (40S ribosomal protein uS12): acts upstream of or within, IEA

Identifier: GO:2000640
Synonyms: positive regulation of SREBP-mediated signaling pathway; positive regulation of SREBP-mediated signalling pathway
Parent terms: is a positive regulation of intracellular signal transduction; is a regulation of SREBP signaling pathway
Regulates: positively regulates SREBP signaling pathway
